Organism: Canis lupus familiaris
Source: Gene Ontology annotations
Aspect: biological process
Evidence codes: IEA electronic annotation

Genes annotated directly (1):
- LRCH3 (leucine rich repeats and calponin homology domain containing 3): involved in, IEA

Further genes annotated to more specific terms (3):
- ANLN (anillin, actin binding protein)
- RTKN (rhotekin)
- SEPTIN12 (septin 12)

GO term: septin cytoskeleton organization
A process that is carried out at the cellular level which results in the assembly, arrangement of constituent parts, or disassembly of cytoskeletal structures comprising septin complexes and their associated proteins.
Identifier: GO:0032185
Synonyms: septin cytoskeleton organisation
Parent terms: is a cytoskeleton organization
Child terms with annotated genes: septin ring organization (3)
